Organism: Rattus norvegicus
Source: Alliance of Genome Resources disease annotations
Evidence codes: IEP expression pattern

Associated genes (3):
- Il1b (interleukin 1 beta): marker, IEP PMID:29311626
- Il6 (interleukin 6): marker, IEP PMID:29311626
- Tnf (tumor necrosis factor): marker, IEP PMID:29311626

Disease: epididymitis
Inflammation of the EPIDIDYMIS. Its clinical features include enlarged epididymis, a swollen SCROTUM; PAIN; PYURIA; and FEVER. It is usually related to infections in the URINARY TRACT, which likely spread to the EPIDIDYMIS through either the VAS DEFERENS or the lymphatics of the SPERMATIC CORD.
Identifier: DOID:9402
Synonyms: epididymitides
Parent terms: is a epididymis disease
